# increased circulating manganese level

Organism: Mus musculus
Source: Mouse Genome Informatics, Mammalian Phenotype annotations of single-gene genotypes

greater than normal concentration of manganese in the blood

Genes whose perturbation gives this phenotype (1):
- Slc30a10 (solute carrier family 30, member 10): Slc30a10<tm1.1Sommu>/Slc30a10<tm1.1Sommu> PMID:28461334

Identifier: MP:0030601
Parent terms: is a increased manganese level; is a increased circulating mineral level; is a abnormal circulating manganese level
